Organism: Arabidopsis thaliana
Source: Gene Ontology annotations
Aspect: biological process
Evidence codes: IBA biological aspect of ancestor; IGI genetic interaction; IMP mutant phenotype

Genes annotated directly (19):
- RPL (POX (plant homeobox) family protein): acts upstream of or within, IGI with BLH8 PMID:18298668
- AT3G03990 (alpha/beta-Hydrolases superfamily protein): involved in, IMP PMID:22422982; IBA
- AT3G14067 (Subtilase family protein): acts upstream of or within, IMP PMID:25371504
- BLH8 (BEL1-like homeodomain 8): acts upstream of or within, IGI with RPL PMID:18298668
- CYP711A1 (cytochrome P450, family 711, subfamily A, polypeptide 1): acts upstream of or within, IMP PMID:15737939
- CCD8 (carotenoid cleavage dioxygenase 8): acts upstream of or within, IMP PMID:12815068; IGI with CCD7 PMID:16507088; IMP PMID:16507088
- MBD9 (methyl-CPG-binding domain 9): acts upstream of or within, IMP PMID:16623890
- CUC1 (NAC (No Apical Meristem) domain transcriptional regulator superfamily protein): acts upstream of or within, IMP PMID:18346190
- BBX16 (B-box type zinc finger protein with CCT domain-containing protein): acts upstream of or within, IMP PMID:23314820
- CUC2 (NAC (No Apical Meristem) domain transcriptional regulator superfamily protein): acts upstream of or within, IMP PMID:18346190
- D27 (beta-carotene isomerase D27-like protein): acts upstream of or within, IMP PMID:22623516
- PXY (Leucine-rich repeat protein kinase family protein): acts upstream of or within, IMP PMID:21693505
- CLE41 (CLAVATA3/ESR-RELATED 41): acts upstream of or within, IMP PMID:21693505
- EFS (histone-lysine N-methyltransferase): acts upstream of or within, IMP PMID:19174535
- CCD7 (carotenoid cleavage dioxygenase 7): acts upstream of or within, IGI with CCD8 PMID:16507088 | involved in, IMP PMID:15268852
- LAS (GRAS family transcription factor): acts upstream of or within, IMP PMID:12730136
- CLE42 (CLAVATA3/ESR-RELATED 42): acts upstream of or within, IMP PMID:21693505
- AGL79 (AGAMOUS-like 79): acts upstream of or within, IMP PMID:29354153
- BRC1 (TCP family transcription factor): involved in, IMP PMID:23524661

Further genes annotated to more specific terms (6):
AT5G01305, CLE44, MYB37, RPS10B, RR1, WUS

GO term: secondary shoot formation
The process that gives rise to secondary (or auxiliary or axillary) shoots in plants. This process pertains to the initial formation of a structure from unspecified parts. These secondary shoots originate from secondary meristems initiated in the axils of leaf primordia. Axillary meristems function like the shoot apical meristem of the primary shoot initiating the development of lateral organs.
Identifier: GO:0010223
Synonyms: axillary shoot system formation
Parent terms: is a morphogenesis of a branching structure; is a shoot axis formation
Child terms with annotated genes: axillary shoot meristem initiation (9)
